Organism: Homo sapiens
Source: Enrichr library DisGeNET
Set type: genes associated with a disease
Resource: https://www.disgenet.org

Genes (98):
SLC12A1 LRPAP1 KLK3 GRHPR FADS2 TRPV5 PPM1B IL1RN HIPK2 AIP USP8 RGS14 CALCR ATP7B CASR FGF23 SLC22A12 NTNG1 NHERF1 AGXT SLC7A9 SPP1 UMOD HPRT1 NSD1
CLC PTH AMBP PREPL IL6 HNF1B KCNQ1OT1 CDKN1C F2 SLCO1B1 CARMIL1 UGT1A FN1 FOXG1 AGPAT2 SERPINH1 HGD CLDN16 SLC2A9 ALPL AR MMP9 MTNR1A PLG CDH23
CYP3A5 SI TFF3 IL1B G6PC1 CDC73 SLC37A4 CLDN19 CYP24A1 SLC13A2 HPR MGP CAMKMT SLC34A3 SLC26A6 MECP2 CDKL5 UOX CLCN5 ARMC5 VDR ORAI1 SLC34A1 BSCL2 CTNS
GABBR2 STXBP1 DGKH UGT1A1 PDE1A TFF2 GNAS IL1A SLC3A1 KL APRT H19 KCNQ1 XDH PLCD1 BGLAP ATP6V1B1 IGF2 H19-ICR CDH1 SLC2A6 SLC4A1 CLDN14

Gene list: Nephrolithiasis
